microRNA set: Transcriptional regulation by the AP-2 (TFAP2) family of transcription factors
Species: Homo sapiens
Database: miEAA, miRPathDB Reactome mature

microRNAs (59):
hsa-miR-3175, hsa-miR-193a-5p, hsa-miR-30a-3p, hsa-miR-331-3p, hsa-miR-3663-3p, hsa-miR-654-3p, hsa-miR-5696, hsa-miR-374b-5p, hsa-miR-29b-3p, hsa-miR-586, hsa-miR-186-5p, hsa-miR-6759-5p, hsa-miR-199a-5p, hsa-miR-30c-5p, hsa-miR-1-5p, hsa-miR-200b-3p, hsa-miR-138-5p, hsa-miR-145-5p, hsa-miR-30d-3p, hsa-miR-6731-5p, hsa-miR-22-3p, hsa-miR-378a-3p, hsa-miR-125a-5p, hsa-miR-133a-5p, hsa-miR-100-5p,
hsa-miR-296-3p, hsa-miR-4290, hsa-miR-4291, hsa-miR-135a-5p, hsa-miR-6887-5p, hsa-miR-125b-5p, hsa-miR-8074, hsa-miR-4758-5p, hsa-miR-429, hsa-miR-7109-5p, hsa-miR-133a-3p, hsa-miR-146b-5p, hsa-miR-8085, hsa-miR-134-5p, hsa-miR-140-5p, hsa-miR-212-3p, hsa-miR-200c-3p, hsa-miR-29a-3p, hsa-miR-30e-3p, hsa-miR-1238-5p, hsa-miR-182-5p, hsa-miR-205-5p, hsa-miR-6795-5p, hsa-miR-3118, hsa-miR-4729,
hsa-miR-193b-3p, hsa-miR-574-3p, hsa-miR-4641, hsa-miR-328-5p, hsa-miR-6841-5p, hsa-miR-6885-5p, hsa-miR-221-3p, hsa-miR-29c-3p, hsa-miR-214-3p
